Organism: Mus musculus
Source: Gene Ontology annotations
Aspect: molecular function
Evidence codes: IBA biological aspect of ancestor; ISO sequence orthology; ISS sequence or structural similarity

Genes annotated directly (1):
- Tdp1: enables, ISS; IBA; ISO

GO term: 3'-tyrosyl-DNA phosphodiesterase activity
Catalysis of the hydrolysis of 3'-phosphotyrosyl groups formed as covalent intermediates (in DNA backbone breakage) between DNA topoisomerase I and DNA.
Identifier: GO:0017005
Parent terms: is a tyrosyl-DNA phosphodiesterase activity
